Organism: Rattus norvegicus
Source: miEAA, GO Annotations indirect mature

microRNAs (2):
rno-miR-320-3p, rno-miR-378a-3p

microRNA set: regulation of JNK cascade (GO:0046328)
